Organism: Homo sapiens
Source: miEAA, NPInter precursor

microRNAs (1):
- hsa-mir-107

microRNA set: TMEM120A
